microRNA set: G-quadruplex RNA binding
Species: Homo sapiens
Database: miEAA, miRPathDB GO Molecular function mature

microRNAs (1):
hsa-miR-370-3p
